Organism: Homo sapiens
Source: Harmonizome dataset ENCODE Transcription Factor Binding Site Profiles (part 1 of 2)
Set type: transcription factor binding site profile
Association: gene-transcription factor binding site profile associations by binding of transcription factor near transcription start site of gene in cell line
Measurement: transcription factor DNA-binding by ChIP-seq

Genes (5441):
A2ML1 AAA1 AAAS AACS AADAT AAGAB AAK1 AAMDC AARS2 AASDHPPT ABCA1 ABCA15P ABCA17P ABCA2 ABCA3 ABCB10 ABCB8 ABCC3 ABCC5 ABCD1 ABCD2 ABCD4 ABCE1 ABHD11 ABHD14A
ABHD14A-ACY1 ABHD14B ABHD15 ABHD17B ABHD17C ABHD18 ABHD4 ABHD5 ABHD8 ABI1 ABLIM3 ABR ABT1 ABTB2 ABTB3 ACAD10 ACAD11 ACADVL ACBD4 ACBD5 ACBD7 ACCS ACE ACER3 ACHE
ACKR3 ACOT1 ACOT12 ACOT13 ACOX1 ACP2 ACSF2 ACSM1 ACSS2 ACTB ACTL10 ACTL6A ACTL8 ACTL9 ACTR1A ACTR1B ACVR1C ACY1 ACYP2 ADAM12 ADAM15 ADAM17 ADAMTS1 ADAMTS12 ADAMTS14
ADAMTS16 ADAMTS17 ADAMTS19 ADAMTS2 ADAMTS3 ADAMTS7 ADAMTS9 ADAMTS9-AS2 ADAMTSL2 ADAMTSL5 ADAP2 ADAT1 ADCK1 ADCK5 ADCY3 ADCY4 ADD2 ADGRB2 ADGRE2 ADGRG2 ADGRG3 ADIRF ADISSP ADK ADM
ADNP ADORA1 ADORA2B ADPGK ADPRM ADPRS ADRA1B ADRA1D ADRA2A ADRA2B ADRB3 ADRM1 ADSL ADSS1 ADSS2 AFAP1L2 AFDN AFDN-DT AFF1 AFMID AFTPH AGAP2 AGAP3 AGBL1 AGBL3
AGBL5 AGFG1 AGGF1 AGMAT AGO1 AGO2 AGRN AHCY AHCYL1 AHNAK AHNAK2 AHSA1 AIPL1 AIRIM AJAP1 AJM1 AJUBA AKAP1 AKAP8L AKR1B1 AKR1B15 AKR1C2 AKT1 ALAD ALCAM
ALDH16A1 ALDH1A2 ALDH3A2 ALDH3B1 ALDH5A1 ALDH7A1 ALDH9A1 ALG10 ALG11 ALG13 ALG2 ALG3 ALG5 ALG9 ALK ALKAL2 ALKBH1 ALKBH2 ALKBH5 ALKBH8 ALMS1 ALOX12P2 ALOX15 ALOX5 ALOXE3
ALS2CL AMDHD1 AMER1 AMFR AMIGO2 AMIGO3 AMN1 AMOTL2 AMPD3 AMZ1 ANAPC10 ANAPC2 ANGEL1 ANGPT1 ANGPTL5 ANKAR ANKH ANKIB1 ANKLE1 ANKMY1 ANKRD10 ANKRD11 ANKRD13A ANKRD13B ANKRD17
ANKRD18A ANKRD18B ANKRD18DP ANKRD19P ANKRD2 ANKRD20A11P ANKRD20A2P ANKRD20A3P ANKRD20A4P ANKRD20A5P ANKRD30BL ANKRD31 ANKRD33 ANKRD36 ANKRD36B ANKRD39 ANKRD46 ANKRD50 ANKRD52 ANKRD53 ANKRD6 ANKRD63 ANKRD9 ANO3 ANO5
ANO6 ANO8 ANO9 ANP32B ANP32E ANTKMT ANTXR1 ANXA11 ANXA2P2 ANXA2R ANXA4 ANXA7 AOC2 AP1AR AP1G2 AP1S1 AP1S2 AP1S3 AP2A2 AP3B1 AP3M1 AP3M2 AP3S1 AP4B1 AP4E1
AP5S1 APAF1 APBA1 APBA2 APBB1 APBB2 API5 APLF APLN APMAP APOA1 APOA5 APOB APOBEC1 APOBEC3B APOC2 APOC4 APOC4-APOC2 APOE APOL2 APOL5 APOO APP APRT AQP3
AQP6 AQP7 AQR ARAF ARAP1 ARB2A ARF1 ARF5 ARFGAP2 ARFRP1 ARG2 ARHGAP12 ARHGAP19 ARHGAP19-SLIT1 ARHGAP22 ARHGAP26 ARHGAP27 ARHGAP29 ARHGAP30 ARHGAP42 ARHGDIA ARHGEF1 ARHGEF12 ARHGEF16 ARHGEF17
ARHGEF2 ARHGEF39 ARHGEF40 ARID1B ARID2 ARID4B ARID5B ARIH1 ARK2N ARL15 ARL2 ARL2-SNX15 ARL3 ARL4A ARL5C ARL6 ARL6IP1 ARL6IP6 ARL8B ARMC12 ARMC5 ARMCX6 ARPC3 ARPC5 ARPC5L
ARRB2 ARRDC3 ARSA ARSI ART1 ARTN ARV1 ASAP2 ASAP3 ASB3 ASB6 ASB8 ASB9P1 ASF1A ASF1B ASGR1 ASIC1 ASL ASNSD1 ASPHD1 ASTL ATAD1 ATAD2B ATCAY ATF1
ATF4 ATG101 ATG12 ATG13 ATG16L1 ATG16L2 ATG2A ATL1 ATL2 ATL3 ATM ATMIN ATN1 ATOH8 ATOSA ATOSB ATP12A ATP1B3 ATP2B4 ATP5F1C ATP5F1D ATP5F1E ATP5MC1 ATP5MC2 ATP5ME
ATP5MG ATP5MJ ATP6V0A1 ATP6V0CP3 ATP6V0D1 ATP6V0E1 ATP6V0E2 ATP6V1A ATP6V1D ATP6V1F ATP6V1G2 ATP6V1H ATP7A ATP7B ATP8B2 ATP8B3 ATP9A ATXN1 ATXN2L ATXN3 ATXN7L3 ATXN7L3B AUP1 AVPI1 AVPR1A
AXDND1 AZGP1P1 AZIN1 B2M B3GALNT2 B3GAT2 B3GLCT B3GNT2 B3GNT7 B4GALNT1 B4GALT1 B4GALT4 B4GALT6 B4GALT7 BABAM2 BACC1 BACE1 BACH2 BAD BAG1 BAG3 BAIAP2L1 BAK1 BAMBI BANK1
BANP BARX2 BASP1 BASP1-AS1 BATF2 BATF3 BAZ1A BAZ1B BAZ2A BBIP1 BBS10 BBS12 BBS5 BCAM BCAP29 BCAP31 BCAR3 BCAS4 BCAT2 BCL11A BCL11B BCL2 BCL2L1 BCL2L12 BCL6B
BCL7C BCLAF1 BCO2 BCR BCRP2 BCS1L BDNF BDNF-AS BDP1 BECN1 BEND3 BEND6 BEST4 BEX5 BHLHE23 BHLHE40 BHLHE41 BHMT BICD1 BICD2 BICDL1 BICDL2 BICDL3P BICRA BICRAL
BIN1 BIRC2 BIRC3 BIRC7 BIVM BLID BLM BLOC1S3 BLOC1S4 BLOC1S5 BLOC1S5-TXNDC5 BLTP2 BLVRB BMF BMP1 BMP4 BMPER BNC2 BNIP1 BNIP2 BOD1 BOD1L1 BOLA3 BOLA3-DT BOLL
BORCS5 BPGM BPI BPIFA2 BPTF BRAF BRAP BRAT1 BRCA1 BRD3OS BRD8 BRF2 BRI3BP BRMS1L BRSK2 BRWD1 BRWD1-AS1 BRWD3 BTBD1 BTBD10 BTBD17 BTBD18 BTC BTD BTF3
BTG1 BTN2A3P BTRC BUB3 BYSL BZW1 C10orf90 C11orf24 C11orf86 C12orf42 C12orf56 C12orf57 C12orf71 C14orf132 C15orf40 C16orf86 C16orf95 C17orf75 C18orf54 C19orf12 C1GALT1 C1orf115 C1orf220 C1orf50 C1orf52
C1orf56 C1QB C1QBP C1QC C1QL2 C1QL4 C1QTNF1 C1QTNF12 C1R C1RL C1RL-AS1 C1S C20orf141 C20orf203 C20orf96 C2CD3 C2CD4B C2CD5 C2orf42 C3orf18 C3orf36 C3orf49 C4orf46 C6orf141 C6orf89
C8G C8orf34 C9orf163 C9orf40 C9orf50 C9orf78 C9orf85 CA1 CA11 CA13 CA14 CA2 CAAP1 CAB39 CAB39L CABCOCO1 CABLES2 CABP1 CACNA1S CACNA2D1 CACNB3 CACNG7 CACYBP CADM1 CADM2
CADPS2 CAGE1 CALB2 CALCB CALHM5 CALM1 CALM2 CAMK2B CAMK2D CAMLG CAMTA2 CAPN1 CAPN5 CAPN7 CAPRIN2 CAPSL CARD6 CARINH CARMIL1 CARMIL2 CARNMT1 CASD1 CASK CASKIN1 CASKIN2
CASP10 CASP6 CASP7 CASP8 CASP9 CASTOR1 CASTOR3P CATIP CATSPER4 CATSPERD CATSPERG CATSPERZ CAV1 CAV2 CBL CBLC CBLL1 CBLN2 CBR4 CBX2 CBX4 CBX6 CBY2 CC2D2B CCBE1
CCDC102A CCDC107 CCDC124 CCDC127 CCDC137 CCDC142 CCDC144A CCDC144BP CCDC144CP CCDC148 CCDC149 CCDC150 CCDC171 CCDC175 CCDC178 CCDC184 CCDC38 CCDC42 CCDC43 CCDC59 CCDC6 CCDC63 CCDC66 CCDC7 CCDC71L
CCDC73 CCDC80 CCDC83 CCDC85A CCDC85B CCDC87 CCDC88A CCDC88B CCDC88C CCDC90B CCDC93 CCDC97 CCDC9B CCER1 CCL1 CCL27 CCN1 CCN2 CCN3 CCNB2 CCND1 CCNDBP1 CCNE2 CCNF CCNI2
CCNL1 CCNL2 CCNO CCNT1 CCNT2 CCPG1 CCR1 CCR10 CCS CCT2 CCT6A3P CCT6B CCZ1B CD14 CD160 CD164 CD22 CD274 CD300LB CD300LG CD38 CD55 CD58 CD6 CD80
CD82 CD83 CD8A CDADC1 CDAN1 CDC14A CDC16 CDC20 CDC20B CDC25B CDC26 CDC27 CDC34 CDC37 CDC37L1 CDC40 CDC42BPA CDC42BPB CDC42BPG CDC42EP1 CDC42EP2 CDC42EP4 CDC42SE1 CDC42SE2 CDC50B
CDC7 CDC73 CDCA8 CDH1 CDH22 CDH23 CDH24 CDH4 CDIPT CDK13 CDK14 CDK17 CDK20 CDK3 CDK5 CDK5RAP3 CDK9 CDKL4 CDKL5 CDKN3 CDON CDR2L CDRT15P3 CDS2 CDX4
CDYL2 CEACAM1 CEACAM3 CEACAM5 CEACAM6 CEACAM8 CEBPA CEBPB CEBPD CEBPE CECR3 CELF1 CELSR3 CEMIP CEMIP2 CEND1 CENPA CENPB CENPH CENPL CENPN CENPO CENPS CENPS-CORT CEP104
CEP120 CEP126 CEP128 CEP135 CEP152 CEP162 CEP170B CEP43 CEP57 CEP70 CEP85 CEP95 CERCAM CERK CERS1 CERS5 CES3 CETN3 CETN4P CFAP251 CFAP276 CFAP299 CFAP410 CFAP418 CFAP52
CFAP58 CFAP61 CFAP68 CFAP77 CFAP90 CFAP97D1 CFL1 CFL1P1 CFLAR-AS1 CFTR CGB1 CGB2 CGB7 CGN CGNL1 CGRRF1 CHAC2 CHCHD10 CHCHD5 CHCHD6 CHCT1 CHD1L CHD2 CHD5 CHD9
CHDH CHEK1 CHGB CHMP2A CHMP4C CHMP5 CHP1 CHPF CHPT1 CHRM1 CHRNA1 CHRNA3 CHRNA5 CHRNA7 CHRND CHRNE CHST11 CHST12 CHST13 CHST7 CHUK CIAO1 CIAO3 CIART CIB1
CIB2 CILK1 CILP CIMIP2C CIMIP5 CIRBP CISD1 CKB CKLF CKLF-CMTM1 CLASP2 CLCF1 CLCN2 CLCN3 CLCNKB CLDN1 CLDN2 CLDN23 CLDN4 CLDN6 CLEC11A CLEC12B CLGN CLIC4 CLIP1
CLN3 CLOCK CLPB CLTA CLTC CLU CLUHP3 CLUL1 CMKLR1 CMPK2 CMTM8 CNEP1R1 CNIH1 CNKSR2 CNN3 CNNM1 CNNM2 CNNM3 CNNM4 CNOT11 CNOT3 CNOT6L CNPY1 CNPY2 CNST
CNTFR CNTNAP1 CNTROB COA1 COASY COBLL1 COCH COG1 COG2 COG3 COG8 COIL COL11A1 COL12A1 COL13A1 COL14A1 COL1A1 COL1A2 COL20A1 COL22A1 COL23A1 COL26A1 COL27A1 COL2A1 COL5A1
COL6A4P1 COL8A2 COL9A2 COLCA1 COMMD7 COMTD1 COPS4 COPS5 COPS7B COPZ1 COPZ2 COQ10A COQ10B COQ2 COQ6 CORIN CORO1C CORO2A CORO2B COX11 COX14 COX15 COX20 COX6A1 COX7A2L
COX7B COX8A COX8C COXFA4L2 COXFA4L3 CPA1 CPD CPE CPEB1 CPEB3 CPED1 CPLANE2 CPNE4 CPNE7 CPNE8 CPS1-IT1 CPSF1 CPZ CR2 CRABP2 CRACDL CRACR2A CRB2 CRBN CRCP
CREB1 CREB3L1 CREB3L2 CREB3L4 CREB5 CREBRF CREBZF CREG2 CRELD1 CREM CRH CRIM1 CRIP1 CRIP3 CRIPT CRK CRKL CRLF3 CRMA CRNDE CRPPA CRY1 CRY2 CRYBB2P1 CRYM
CRYZ CSDE1 CSF3 CSGALNACT2 CSHL1 CSK CSMD3 CSNK1A1 CSNK1G1 CSPP1 CSRP2 CST11 CST9 CSTF3 CT45A1 CT45A6 CT62 CTBP2 CTCF CTCFL CTDNEP1 CTDSPL2 CTHRC1 CTNNA1 CTNNA3
CTPS1 CTR9 CTRL CTSA CTSB CTSL CTSO CTTNBP2 CTTNBP2NL CTXN1 CUL5 CUTA CUTC CUX1 CUX2 CWH43 CXADR CXCL12 CXCL17 CXCL2 CXCL3 CXCL5 CXCR4 CXorf38 CXorf58
CXorf66 CXXC1 CYB561 CYB561D1 CYB5D1 CYB5R1 CYB5R4 CYC1 CYP1B1 CYP26A1 CYP26C1 CYP27B1 CYP2A6 CYP46A1 CYP4V2 CYP51A1 CYP7B1 CYREN CYRIB CYS1 CYSTM1 CYTH3 D2HGDH DAB1 DAB2
DACT1 DACT3 DAD1 DAGLA DALRD3 DAPK1 DAPK2 DARS2 DAZAP1 DBIL5P DBP DCAF17 DCAF5 DCC DCLK3 DCLRE1B DCTD DCTN1 DCTN2 DCTN6 DCTPP1 DCXR DDAH1 DDAH2 DDHD1
DDIT4 DDOST DDX1 DDX11 DDX18 DDX20 DDX21 DDX23 DDX46 DDX47 DDX5 DDX55 DDX6 DDX60 DEAF1 DECR1 DECR2 DEF6 DEF8 DEFB121 DEFB123 DEFB132 DENND1A DENND1C DENND4B
DENND5B DENR DEPDC1B DEPTOR DESI1 DESI2 DET1 DFFB DGAT1 DGAT2 DGKA DGKH DHDH DHRS13 DHRS4 DHRS4-AS1 DHRS4L1 DHRS7 DHTKD1 DHX33 DHX34 DHX38 DHX8 DIAPH1 DIP2B
DIPK1A DIPK2A DIRAS2 DIRC3 DISP3 DKK1 DKK2 DKKL1 DLEU1 DLG4 DLK2 DLL3 DLL4 DLX2 DLX3 DMAC2 DMAC2L DMC1 DMRTA1 DMRTA2 DMTN DMXL2 DNAAF1 DNAAF2 DNAAF3
DNAH10 DNAH7 DNAI4 DNAJA2 DNAJB2 DNAJC16 DNAJC22 DNASE1 DNER DNLZ DNM2 DNMBP DNMT3A DNPEP DNPH1 DOC2GP DOCK11 DOCK4 DOCK5 DOCK6 DOK2 DOP1A DPAGT1 DPH1 DPH7
DPP3 DPP8 DPY19L1 DPY19L2P3 DPYSL3 DPYSL4 DPYSL5 DRAM1 DRC1 DRC12 DRC2 DRC8 DRD1 DRD3 DSC2 DSEL DSN1 DTD1 DTL DTWD2 DTX4 DUSP1 DUSP10 DUSP11 DUSP13B
DUSP16 DUSP18 DUSP23 DUSP3 DUSP4 DUSP5 DUSP7 DYNC2H1 DYNLL1 DYNLL2 DYRK2 DYRK3 E2F3 EAF1 EARS2 EBF2 ECD ECE2 ECEL1 ECHDC2 ECI1 EDAR EDEM2 EDN1 EDN2
EEF1AKMT2 EEF2 EEF2K EEIG2 EFCAB10 EFEMP1 EFHD1 EFNA4 EFNB1 EFNB2 EFR3B EGF EGFEM1P EGLN2 EGR1 EGR2 EGR3 EGR4 EHBP1L1 EHD1 EHD2 EHD3 EHD4 EI24 EID2
EID2B EIF1 EIF1B EIF2A EIF2B4 EIF2B5 EIF2D EIF2S1 EIF2S3 EIF3F EIF3G EIF3I EIF4E EIF4E2 EIF4EBP1 EIF4EBP3 EIF5 EIF5A2 EIF5B EIPR1 ELAPOR1 ELAPOR2 ELAVL3 ELF3 ELF4
ELF5 ELFN1 ELFN2 ELK4 ELL ELL2 ELL3 ELMO1 ELMO3 ELMOD2 ELN ELOF1 ELOVL1 ELOVL2 ELOVL4 ELOVL7 ELP5 ELP6 EMC4 EMC9 EME2 EML3 EML5 EML6 EMP2
ENAH ENC1 ENDOG ENKD1 ENOPH1 ENOSF1 ENOX1 ENPP1 ENTPD4 ENTPD6 ENTPD7 ENTREP2 ENTREP3 EOGT EOLA2 EOMES EPAS1 EPB41L4A EPB41L4A-AS1 EPB41L4B EPC1 EPDR1 EPHA1 EPHA2 EPHA4
EPHA6 EPHB1 EPHB2 EPHB3 EPHB4 EPHB6 EPHX1 EPHX4 EPN3 EPO EPOP EPOR EPRS1 EPS8 EPX ERBB3 ERBIN ERC1 ERCC4 ERCC5 ERI2 ERICH5 ERLEC1 ERLIN2 ERMN
ERMP1 ERP27 ERP29 ESAM ESCO1 ESF1 ESPL1 ESPN ESR2 ESRP1 ESRRA ESS2 ESX1 ESYT1 ESYT2 ETFB ETFDH ETS2 ETV1 EVC EVC2 EVI5L EVPL EVPLL EXD1
EXD3 EXOC3L4 EXOC8 EXOG EXOSC2 EXOSC3 EXOSC6 EXOSC8 EXT2 EYA4 EZH1 F10 F2R F5 FA2H FAAP100 FABP5 FADS1 FADS2 FAF2 FAHD2A FAM107A FAM111A FAM131C FAM133B
FAM149B1 FAM156A FAM161A FAM161B FAM162A FAM167A FAM167B FAM171A2 FAM171B FAM184A FAM194C FAM199X FAM201A FAM20A FAM215A FAM216A FAM217B FAM220A FAM221A FAM222A FAM225A FAM225B FAM229B FAM234A FAM234B
FAM241B FAM32A FAM3C FAM43A FAM47E-STBD1 FAM50B FAM53B FAM66B FAM66C FAM76A FAM76B FAM78B FAM89B FAN1 FANCA FANCF FANCI FANCM FAR1 FARP2 FASTKD4 FASTKD5 FAT1 FAT4 FAXC
FBF1 FBL FBLL1 FBN3 FBXL19-AS1 FBXL8 FBXL9P FBXO11 FBXO16 FBXO17 FBXO32 FBXO33 FBXO34 FBXO41 FBXO43 FBXO47 FBXO48 FBXO6 FBXO7 FBXW5 FCGBP FCHO2 FCHSD2 FCN3 FCSK
FDPS FDXACB1 FEM1A FEM1B FERMT1 FERMT2 FERMT3 FES FFAR1 FGD6 FGF1 FGF14-IT1 FGF18 FGF19 FGF7 FGF8 FGFBP2 FGFBP3 FGFR1 FGFR4 FGFRL1 FHIP2A FHOD1 FHOD3 FIBCD1
FIBP FICD FIGLA FIGN FIMP1 FIS1 FITM2 FJX1 FKBP10 FKBP11 FKBP1A FKBP1A-SDCBP2 FKBP3 FKBP5 FKBP7 FLJ25758 FLJ33534 FLJ36777 FLJ42351 FLJ42627 FLJ44511 FLJ45513 FLNA FLNB FLOT2
FLRT2 FLRT3 FLT3LG FLT4 FLVCR2 FMC1 FMN2 FMNL3 FMO4 FNBP1L FNDC1 FNDC11 FNDC5 FNDC8 FNTB FOXA1 FOXA2 FOXA3 FOXD1 FOXD2 FOXJ3 FOXK1 FOXL2 FOXL2NB FOXM1
FOXN2 FOXO1 FOXQ1 FOXS1 FPGS FRA10AC1 FRAS1 FRG1 FRG1BP FRK FRMD3 FRMD5 FRMD6-AS1 FRS2 FRS3 FSBP FSCN1 FSD1L FST FSTL4 FTCDNL1 FTSJ1 FTSJ3 FUBP1 FUCA1
FUCA2 FUNDC2 FUT2BP FUT8 FUZ FXN FXR1 FXR2 FXYD3 FXYD5 FXYD7 FYB2 FZD5 FZD7 FZD8 G3BP1 GAA GAB2 GABBR2 GABPB2 GABRA5 GABRB1 GAD1 GADD45B GADD45G
GAL3ST4 GALK1 GALNS GALNT10 GALNT13 GALNT14 GALNT16 GALNT18 GALNT4 GALR2 GALT GAMT GAPVD1 GAREM2 GARIN1A GAS1 GAS2L1 GASK1B GATA3 GATA6 GATAD1 GATD1 GATM GBA1 GBA1LP
GBE1 GBX1 GCFC2 GCG GCH1 GCLC GCLM GDAP1L1 GDF1 GDF5 GDF9 GDNF GDPD1 GDPD2 GDPD3 GDPGP1 GEMIN4 GFER GFI1 GFI1B GFM1 GFM2 GFRA1 GGA1 GGNBP1
GGNBP2 GGPS1 GGT6 GGT7 GGTA1P GH1 GH2 GHITM GHR GHRLOS GIGYF1 GIMAP8 GINM1 GINS4 GIPC3 GJC3 GJD3 GLA GLB1L3 GLCE GLG1 GLI1 GLIPR1L1 GLIPR1L2 GLIS2
GLOD4 GLOD5 GLP2R GLRA1 GLRA2 GLTP GLTPD2 GMFB GMIP GMPPA GMPS GNA14 GNAS GNAS-AS1 GNAT1 GNPDA1 GNPTAB GOLIM4 GOLM1 GOLPH3 GOLPH3L GOLT1A GON7 GOPC GORASP2
GOSR1 GOT2 GPAT4 GPATCH2 GPATCH4 GPD1 GPER1 GPKOW GPN3 GPR108 GPR137C GPR142 GPR156 GPR158 GPR160 GPR17 GPR3 GPR35 GPR37L1 GPR39 GPR55 GPR68 GPRASP1 GPRASP2 GPRC5A
GPRC5B GPX8 GRAMD1C GRB2 GREB1 GRIK4 GRIN2A GRIN2B GRIN2C GRIN2D GRIN3A GRIN3B GRK5 GRM8 GRN GRPR GRWD1 GSAP GSDMB GSE1 GSS GSTA4 GSTP1 GTF2H2C GTF2H2C_2
GTF3A GTF3C2 GTPBP10 GTPBP3 GTPBP4 GTSE1 GTSE1-DT GUCY1A2 GUCY1B1 GUCY2EP GUK1 GULP1 GUSBP1 GUSBP2 GUSBP4 GUSBP5 GXYLT1 GYG1 GYG2P1 GYS1 H1-10 H1-10-AS1 H19 H2AC20 H2AC21
H2AC25 H2AX H2AZ1 H2AZ2 H2BC21 H2BC26 H3-3A H3-3B H3P6 H4C16 H4C2 H4C4 H6PD HACD1 HACD2 HACL1 HADHA HADHB HAO2 HAPLN1 HAPLN2 HAPLN3 HARBI1 HAS2 HAS3
HASPIN HAUS3 HAUS6 HAUS7 HAX1 HBEGF HBQ1 HCAR1 HCG11 HCG18 HCG25 HCG4 HCN1 HCN2 HCN3 HCRT HCRTR1 HDAC10 HDAC5 HDAC6 HDDC3 HDGFL3 HDLBP HEATR3 HEATR5A
HEATR6 HEBP2 HECTD1 HECTD2 HECW2 HELZ2 HEPACAM2 HERC5 HERC6 HERPUD1 HES1 HES3 HES4 HEXD HEXIM2 HEYL HGFAC HGSNAT HHEX HIBADH HIBCH HIC1 HIF1AN HINT1 HINT2
HINT3 HIP1R HIPK1 HIPK2 HIPK3 HIVEP3 HJURP HM13 HMCN1 HMG20B HMGA2 HMGB3P1 HMGCR HMGCS1 HMGN2 HMGN3 HMGXB3 HMOX2 HMSD HNF1A-AS1 HNF1B HNRNPA0 HNRNPA3 HNRNPDL HNRNPH2
HNRNPH3 HNRNPLL HNRNPU HNRNPUL1 HOMEZ HOOK2 HOXA10 HOXA10-HOXA9 HOXA4 HOXA5 HOXB5 HOXB6 HOXC10 HOXD10 HPCA HPCAL1 HPD HPS3 HPX HRK HROB HS1BP3 HS3ST1 HS3ST2 HS3ST3B1
HSD17B10 HSD17B14 HSD17B4 HSD17B6 HSD3B7 HSD52 HSDL1 HSPA2 HSPA4 HSPA5 HSPB9 HTR1A HTR1B HTR1E HTR3B HTR7 HTRA2 HUNK HYAL2 HYAL3 HYCC1 HYCC2 HYKK HYOU1 IAH1
IARS1 IBA57 ICA1L ICAM1 ICE2 ID1 IDE IDH1 IDH3A IDS IDUA IER2 IER3 IFFO1 IFI6 IFIH1 IFNW1 IFT22 IFT38 IFT46 IFT52 IFT70A IFT74 IGBP1 IGF1R
IGF2 IGF2BP3 IGFBP3 IGFBP5 IGFBP6 IGFLR1 IGSF11 IGSF22 IGSF9 IKBIP IKBKB IKZF2 IL12A IL12B IL13RA2 IL15RA IL17RB IL18 IL19 IL1RAPL2 IL20 IL27 IL27RA IL36R IL6
IL6R IMMP2L IMP3 INAVA INCENP ING5 INHBE INIP INKA1 INKA2 INO80D INPP1 INPP4B INPP5A INPP5E INPP5K INPPL1 INS INS-IGF2 INSIG2 INSL6 INSM2 INSRR INSYN2A INSYN2B
INTS1 INTS14 INTS15 INTS7 INTS8 IPO11 IPO13 IPO7 IPO8 IPO9 IQCH IQCN IQGAP2 IRAG1-AS1 IRAK2 IRAK4 IREB2 IRF2BP2 IRF2BPL IRF3 IRF9 IRGM IRGQ IRS1 IRS4
IRX4 IRX5 IRX6 ISCU ISG20 ISG20L2 ISLR2 ISOC1 ISOC2 IST1 ISY1 ISY1-RAB43 ITFG1 ITFG2 ITGA1 ITGA10 ITGA2 ITGA3 ITGA4 ITGA6 ITGA8 ITGB2 ITGB3 ITGB5 ITGB8
ITLN1 ITLN2 ITM2C ITPK1 ITPKA ITPR2 IVNS1ABP IZUMO4 JADE1 JADE2 JADE3 JAG1 JAG2 JAK1 JKAMP JMJD6 JMJD8 JRK JTB JUN JUP KANK2 KAT2B KAT5 KATNB1
KATNBL1 KAZALD1 KBTBD13 KBTBD3 KCNA2 KCNA7 KCNB1 KCNC1 KCND1 KCND2 KCNE1 KCNF1 KCNG3 KCNH1 KCNH3 KCNH4 KCNH8 KCNIP2 KCNJ11 KCNJ12 KCNJ18 KCNJ2 KCNJ5-AS1 KCNJ6 KCNJ8
KCNK12 KCNK13 KCNK15 KCNK5 KCNK7 KCNN4 KCNQ3 KCNS2 KCNS3 KCNT1 KCNV1 KCTD11 KCTD12 KCTD15 KCTD18 KCTD19 KCTD6 KCTD8 KDELR1 KDM1A KDM1B KDM3B KDM6A KDM7A KEL
KHDC1 KHDC4 KHK KHNYN KHSRP KIAA0040 KIAA0513 KIAA1143 KIAA1191 KIAA1217 KIAA1328 KIAA1549L KIAA1671 KIF15 KIF16B KIF1B KIF20A KIF20B KIF21A KIF22 KIF26A KIF26B KIF27 KIF3A KIF5B
KIF9 KIFAP3 KIFBP KIFC2 KIFC3 KIN KIRREL1 KIRREL3-AS3 KISS1R KITLG KIZ KL KLC2 KLC3 KLF1 KLF16 KLF7 KLHDC10 KLHDC8B KLHDC9 KLHL12 KLHL18 KLHL22 KLHL29 KLHL30
KLK10 KMT2D KMT2E KMT5C KNL1 KPNA6 KPTN KRABD3 KRABD5 KREMEN2 KRI1 KRIT1 KRT20 KRT7 KRT82 KRT83 KRT8P41 KRTAP10-4 KRTAP5-10 KRTAP5-5 KRTAP7-1 KRTCAP2 KYNU L2HGDH L3HYPDH
LACTB2 LAMA3 LAMA5 LAMB1 LAMB2 LAMC1 LAMC2 LAMC3 LAMTOR1 LAMTOR2 LANCL2 LAPTM4A LAPTM4B LARP6 LARP7 LASP1 LBX1 LBX2 LCAT LCE1F LCE3A LCLAT1 LCN10 LCN2 LCN8
LCOR LCTL LDAF1 LDHC LENEP LENG1 LENG9 LEO1 LETM2 LETMD1 LGI4 LGR6 LHB LHFPL6 LHFPL7 LHX2 LIG1 LIG3 LIMCH1 LIMD1 LIME1 LIMK2 LIN7B LIN7C LINC00160
LINC00207 LINC00226 LINC00229 LINC00240 LINC00254 LINC00273 LINC00324 LINC00466 LINC00473 LINC00475 LINC00482 LINC00526 LINC00574 LINC00612 LINC01011 LINC01465 LINC01551 LINC01588 LINC01600 LINC01621 LINC01963 LINC02210 LINC02389 LINC02716 LINC02870
LINC02875 LINC02908 LINC03040 LINGO1 LIPT1 LIX1 LKAAEAR1 LLGL2 LMBR1 LMBR1L LMBRD1 LMCD1 LMNTD2 LMO1 LMOD1 LMOD3 LMTK2 LNPEP LOC100128076 LOC100128164 LOC100128531 LOC100129361 LOC100130417 LOC100130950 LOC100130987
LOC100132111 LOC100132352 LOC100132356 LOC100132891 LOC100133286 LOC100190940 LOC100192426 LOC100268168 LOC100287042 LOC100288181 LOC100288637 LOC100288748 LOC100289473 LOC100289561 LOC100289656 LOC100499194 LOC100499489 LOC100505478 LOC100505549 LOC100505622 LOC100505658 LOC100505666 LOC100506474 LOC100506746 LOC100507140
LOC100507194 LOC100507250 LOC100507373 LOC100507501 LOC100507577 LOC100507600 LOC100630918 LOC100630923 LOC100652770 LOC113230 LOC145783 LOC148413 LOC150776 LOC153684 LOC256880 LOC283194 LOC283335 LOC283731 LOC284009 LOC284080 LOC284294 LOC284395 LOC284632 LOC284837 LOC284950
LOC285074 LOC285626 LOC285847 LOC286189 LOC286190 LOC286238 LOC339593 LOC344967 LOC374443 LOC401463 LOC439994 LOC440028 LOC440117 LOC440600 LOC440700 LOC554223 LOC63930 LOC642236 LOC642852 LOC643542 LOC644838 LOC646762 LOC646903 LOC646938 LOC648691
LOC648987 LOC653486 LOC727710 LOC728084 LOC729609 LOC729970 LOC730101 LOC730102 LOC730668 LOC81691 LOC91450 LOC93622 LOH12CR2 LONP1 LONRF3 LOX LOXHD1 LOXL1 LPA LPAR1 LPCAT3 LPCAT4 LPGAT1 LPIN1 LPIN3
LPXN LRATD1 LRATD2 LRBA LRCH1 LRFN2 LRIF1 LRIG2 LRP1 LRP10 LRP11 LRP4 LRP5L LRRC1 LRRC10B LRRC20 LRRC34 LRRC36 LRRC37A3 LRRC37A5P LRRC3C LRRC41 LRRC46 LRRC49 LRRC4C
LRRC59 LRRC71 LRRFIP2 LRRK1 LRRK2 LRRN3 LRRTM3 LSG1 LSM11 LSM14A LSM4 LSMEM1 LSR LSS LTB4R2 LTBP1 LTBP2 LTBP4 LUC7L2 LURAP1L LXN LY6K LYL1 LYN LYPD6
LYRM9 LYSET LYSMD3 LYST LZIC LZTR1 LZTS2 M6PR MACF1 MACROH2A2 MADCAM1 MAF MAFA MAFB MAFG MAFG-AS1 MAGEA8 MAGEB2 MAGEH1 MAGEL2 MAGIX MAGOHB MALL MAML2 MAML3
MAN1C1 MAN2A1 MAN2A2 MAN2C1 MANEAL MANSC1 MAP1LC3C MAP2 MAP2K1 MAP2K2 MAP2K7 MAP3K10 MAP3K12 MAP3K13 MAP3K15 MAP3K20 MAP3K3 MAP3K4 MAP3K5 MAP4K2 MAP4K5 MAP6D1 MAP7 MAPK14 MAPK1IP1L
MAPK8IP3 MAPK9 MAPKBP1 MAPRE2 MAPT MARCHF2 MARCHF3 MARCHF5 MARCHF7 MARCHF9 MARCKS MARCKSL1 MARF1 MARK2 MARVELD2 MAT2A MATCAP1 MATK MATN2 MATN4 MAU2 MAX MAZ MB MBD1
MBD2 MBD3 MBD5 MBLAC2 MBNL1 MC1R MC3R MC5R MCAM MCIDAS MCM10 MCM3AP MCM3AP-AS1 MCTP1 MDFIC MDH2 MDM2 MDP1 MEAF6 MEAK7 MECOM MECR MED11 MED12L MED13
MED13L MED14 MED17 MED20 MED23 MED25 MED4 MEF2D MEG3 MEGF10 MEGF11 MEGF8 MEIOC MELTF MELTF-AS1 MERTK MESP1 MESP2 MEST MESTIT1 MET METAP1 METAP2 METTL16 METTL17
METTL21A METTL23 METTL25 METTL25B METTL2A METTL2B METTL5 METTL6 METTL8 MEX3B MEX3C MFF MFN2 MFSD11 MFSD8 MGAT2 MGAT4B MGAT5B MGC12916 MGC16275 MGC72080 MGRN1 MGST3 MICAL2 MIDEAS
MIDN MIEN1 MIER1 MIF MIF4GD MINAR1 MINDY1 MINDY2 MINDY4 MINPP1 MIPEP MIR1-1 MIR1-1HG MIR100HG MIR1181 MIR1226 MIR1229 MIR1237 MIR124-3 MIR1245A MIR1245B MIR1252 MIR126 MIR1260B MIR129-1
MIR1306 MIR130A MIR1322 MIR138-1 MIR141 MIR142 MIR145 MIR148B MIR152 MIR153-1 MIR1538 MIR17 MIR17HG MIR181C MIR184 MIR18A MIR1908 MIR191 MIR1915 MIR1915HG MIR193A MIR19A MIR200C MIR202 MIR20A
MIR210 MIR22 MIR23A MIR23AHG MIR24-1 MIR24-2 MIR26A1 MIR27A MIR2861 MIR29A MIR3074 MIR3124 MIR3128 MIR3130-1 MIR3130-2 MIR3131 MIR3155A MIR3155B MIR3158-1 MIR3158-2 MIR3167 MIR3185 MIR3189 MIR3190 MIR3191

Gene set: CTCF_A549_hg19_8
